multicellular organismal-level iron ion homeostasis (GO:0060586)
Homo sapiens, miEAA, GO Annotations indirect mature

microRNAs (264):
hsa-let-7a-5p, hsa-let-7b-5p, hsa-let-7c-5p, hsa-let-7d-5p, hsa-let-7e-5p, hsa-let-7f-5p, hsa-let-7g-5p, hsa-let-7i-5p, hsa-miR-1-3p, hsa-miR-101-3p, hsa-miR-106b-5p, hsa-miR-10a-5p, hsa-miR-10b-5p, hsa-miR-1184, hsa-miR-1193, hsa-miR-1199-3p, hsa-miR-1205, hsa-miR-122-5p, hsa-miR-1231, hsa-miR-1233-5p, hsa-miR-124-3p, hsa-miR-1247-5p, hsa-miR-1266-5p, hsa-miR-1273h-5p, hsa-miR-128-3p,
hsa-miR-1285-3p, hsa-miR-1291, hsa-miR-138-1-3p, hsa-miR-146a-5p, hsa-miR-146b-5p, hsa-miR-148b-3p, hsa-miR-149-3p, hsa-miR-1537-3p, hsa-miR-155-5p, hsa-miR-16-5p, hsa-miR-17-3p, hsa-miR-17-5p, hsa-miR-182-5p, hsa-miR-1827, hsa-miR-183-5p, hsa-miR-186-3p, hsa-miR-18a-5p, hsa-miR-1908-3p, hsa-miR-196a-3p, hsa-miR-196a-5p, hsa-miR-1976, hsa-miR-200a-3p, hsa-miR-200b-3p, hsa-miR-200c-3p, hsa-miR-200c-5p,
hsa-miR-203b-3p, hsa-miR-205-5p, hsa-miR-20a-5p, hsa-miR-20b-5p, hsa-miR-21-5p, hsa-miR-216a-3p, hsa-miR-218-5p, hsa-miR-22-3p, hsa-miR-2392, hsa-miR-24-3p, hsa-miR-26b-5p, hsa-miR-2861, hsa-miR-301a-3p, hsa-miR-30a-5p, hsa-miR-30b-3p, hsa-miR-30b-5p, hsa-miR-30c-1-3p, hsa-miR-30c-2-3p, hsa-miR-30c-5p, hsa-miR-30d-5p, hsa-miR-30e-5p, hsa-miR-3121-3p, hsa-miR-3122, hsa-miR-3126-5p, hsa-miR-3135b,
hsa-miR-3144-5p, hsa-miR-3158-5p, hsa-miR-3163, hsa-miR-3180-5p, hsa-miR-3187-5p, hsa-miR-3190-5p, hsa-miR-3191-3p, hsa-miR-3199, hsa-miR-32-5p, hsa-miR-320a-3p, hsa-miR-335-5p, hsa-miR-339-5p, hsa-miR-3612, hsa-miR-3614-5p, hsa-miR-3652, hsa-miR-3667-3p, hsa-miR-3667-5p, hsa-miR-3681-3p, hsa-miR-3689a-3p, hsa-miR-3689b-3p, hsa-miR-3689c, hsa-miR-371b-5p, hsa-miR-373-5p, hsa-miR-374b-5p, hsa-miR-378a-5p,
hsa-miR-383-5p, hsa-miR-3913-5p, hsa-miR-3926, hsa-miR-3927-3p, hsa-miR-3929, hsa-miR-423-3p, hsa-miR-4251, hsa-miR-4265, hsa-miR-4296, hsa-miR-4322, hsa-miR-4421, hsa-miR-4430, hsa-miR-4443, hsa-miR-4446-3p, hsa-miR-4446-5p, hsa-miR-4448, hsa-miR-4451, hsa-miR-4455, hsa-miR-4458, hsa-miR-4478, hsa-miR-4492, hsa-miR-4498, hsa-miR-4500, hsa-miR-450a-1-3p, hsa-miR-4510,
hsa-miR-4511, hsa-miR-4517, hsa-miR-4518, hsa-miR-451b, hsa-miR-4537, hsa-miR-4649-3p, hsa-miR-4652-5p, hsa-miR-4655-5p, hsa-miR-4667-5p, hsa-miR-4691-5p, hsa-miR-4696, hsa-miR-4698, hsa-miR-4700-5p, hsa-miR-4721, hsa-miR-4725-5p, hsa-miR-4728-5p, hsa-miR-4731-3p, hsa-miR-4736, hsa-miR-4740-5p, hsa-miR-4742-3p, hsa-miR-4755-5p, hsa-miR-4760-3p, hsa-miR-4775, hsa-miR-4789-5p, hsa-miR-4793-3p,
hsa-miR-4801, hsa-miR-484, hsa-miR-485-3p, hsa-miR-485-5p, hsa-miR-5001-5p, hsa-miR-5006-3p, hsa-miR-5007-3p, hsa-miR-5008-5p, hsa-miR-508-5p, hsa-miR-510-3p, hsa-miR-515-5p, hsa-miR-5189-5p, hsa-miR-5193, hsa-miR-519d-3p, hsa-miR-519d-5p, hsa-miR-519e-5p, hsa-miR-520a-5p, hsa-miR-525-5p, hsa-miR-548ac, hsa-miR-548as-3p, hsa-miR-548bb-3p, hsa-miR-548c-3p, hsa-miR-548d-3p, hsa-miR-548h-3p, hsa-miR-548s,
hsa-miR-548z, hsa-miR-550a-3p, hsa-miR-556-5p, hsa-miR-5583-3p, hsa-miR-5590-5p, hsa-miR-5694, hsa-miR-5695, hsa-miR-5699-3p, hsa-miR-582-5p, hsa-miR-589-5p, hsa-miR-590-3p, hsa-miR-609, hsa-miR-610, hsa-miR-612, hsa-miR-6127, hsa-miR-6129, hsa-miR-6130, hsa-miR-6133, hsa-miR-616-5p, hsa-miR-637, hsa-miR-640, hsa-miR-650, hsa-miR-6500-3p, hsa-miR-6501-3p, hsa-miR-6512-3p,
hsa-miR-6513-5p, hsa-miR-655-5p, hsa-miR-660-3p, hsa-miR-661, hsa-miR-665, hsa-miR-6720-5p, hsa-miR-6729-3p, hsa-miR-6734-3p, hsa-miR-6742-3p, hsa-miR-6749-3p, hsa-miR-6758-5p, hsa-miR-6760-5p, hsa-miR-6771-3p, hsa-miR-6772-5p, hsa-miR-6775-3p, hsa-miR-6777-5p, hsa-miR-6778-5p, hsa-miR-6779-5p, hsa-miR-6780a-5p, hsa-miR-6785-5p, hsa-miR-6788-5p, hsa-miR-6790-3p, hsa-miR-6792-3p, hsa-miR-6793-3p, hsa-miR-6798-5p,
hsa-miR-6799-5p, hsa-miR-6808-5p, hsa-miR-6810-5p, hsa-miR-6821-3p, hsa-miR-6825-5p, hsa-miR-6831-5p, hsa-miR-6843-3p, hsa-miR-6848-3p, hsa-miR-6849-3p, hsa-miR-6853-5p, hsa-miR-6856-5p, hsa-miR-6860, hsa-miR-6873-5p, hsa-miR-6875-5p, hsa-miR-6878-3p, hsa-miR-6883-5p, hsa-miR-6884-5p, hsa-miR-6889-5p, hsa-miR-6893-5p, hsa-miR-7106-5p, hsa-miR-7153-5p, hsa-miR-7155-5p, hsa-miR-7160-5p, hsa-miR-762, hsa-miR-766-3p,
hsa-miR-7703, hsa-miR-7845-5p, hsa-miR-7976, hsa-miR-8052, hsa-miR-8063, hsa-miR-8089, hsa-miR-887-5p, hsa-miR-889-3p, hsa-miR-92a-3p, hsa-miR-93-5p, hsa-miR-939-3p, hsa-miR-940, hsa-miR-95-5p, hsa-miR-98-5p
